Organism: Homo sapiens
Source: Harmonizome dataset HPO Gene-Disease Associations
Set type: phenotype
Association: gene-phenotype associations by mapping disease genes to disease phenotypes
Measurement: association by data aggregation

Genes (20):
ARX, B3GNT1, DYNC2H1, EYA1, GATA3, GLI3, HOXD13, IFT140, ITGA8, JAG1, MBTPS2, NPHP3, PAX2, POMT1, RET, RMND1, SALL1, SIX5, TBX1, TP63

Gene list: renal dysplasia
Renal dysplasia is a form of renal malformation in which the kidney(s) are present but their development is abnormal and incomplete. Renal dysplasia can be unilateral or bilateral (see these terms), segmental, and of variable severity, with renal aplasia corresponding to extreme dysplasia. (Orphanet Rare Disease Ontology, Orphanet_93108)
Link: http://compbio.charite.de/hpoweb/showterm?id=HP:0000110
